TG(20:5(5Z,8Z,11Z,14Z,17Z)/14:1(9Z)/20:5(5Z,8Z,11Z,14Z,17Z))
Homo sapiens, Harmonizome dataset HMDB Metabolites of Enzymes

Link: http://www.hmdb.ca/metabolites/HMDB55713
Set type: metabolite
Association: protein-metabolite associations by manual literature curation
Measurement: association by literature curation

Genes (34):
PNLIP MOGAT1 CPT1B DGAT2 PLB1 SLC27A1 CES1 LIPE APOB APOE LPL P4HB DGAT1 CEL PNPLA3 CPT1A APOC3 APOA5 CETP MGLL LIPA LIPC APOA1 MTTP PNPLA4
CD36 LIPF MOGAT2 LIPG PNLIPRP1 PNLIPRP2 MOGAT3 APOA4 CPT2
